Inh L5-6 PVALB MEPE - Brain
Homo sapiens, Enrichr library HuBMAP ASCTplusB augmented 2022

Set type: marker genes of a cell type
Resource: https://hubmapconsortium.github.io/ccf-asct-reporter/

Genes (103):
ABCC1, AFAP1, AIFM3, AK5, AMOTL1, ANO3, ANO6, AQP4, ASXL1, C4orf50, CABP1, CACNG3, CAMK2A, CAPN2, CBLN4, CCK, CHD4, CHRM1, CHSY1, CNOT1, CNOT12, COPB2, CPNE6, CTNND1, CUL4A,
DNMBP, EFL1, EIF4G1, ENTPD7, ERICH3, ERLIN1, ERMN, ETNPPL, EVC, EXT1, EXT2, FLNB, FNDC3B, GABRA1, GABRA4, GABRG1, GCN1, GJB6, GPR37L1, HCN1, HDLBP, HHATL, HLF, HTR5A, IGF2R,
ITGB1, KDM1A, LAMC1, LRTM2, MED1, MEPE, MRO, MYBPC1, NCAPD2, NTSR2, NUP98, OPALIN, OR2L13, OXSR1, PAH, PDCD11, PEX5L, PHF24, PIP5K1A, POFUT1, PPP4R1, PRSS23, RAI14, RAPGEF4, RCN1,
RP11-707M1.1, RPH3A, RXFP1, RYK, SCN2B, SEC23IP, SEC24D, SIN3A, SLC24A2, SLC39A12, SLC60A1, SLC9D1, SMIM43, SV2B, SVIL, SYN2, TCEAL6, TDP1, TMOD3, TRAM2, UGDH, UGGT1, VCL, VIP, VSNL1,
WIF1, XPO5, YES1
